# PD179549

Organism: Homo sapiens
Source: Probes & Drugs

Targets (6):
- APH1A (aph-1A gamma-secretase subunit): cellular pActivity 6.34
- APH1B (aph-1B gamma-secretase subunit): cellular pActivity 6.34
- NCSTN (nicastrin): cellular pActivity 6.34
- PSEN1 (presenilin 1): cellular pActivity 6.34
- PSEN2 (presenilin 2): cellular pActivity 6.34
- PSENEN (presenilin enhancer, gamma-secretase subunit): cellular pActivity 6.34
